Organism: Rattus norvegicus
Source: Rat Genome Database disease ontology annotations
Evidence codes: ISO sequence orthology

Genes annotated directly (4):
- Apc (APC regulator of WNT signaling pathway): ISO from CTD PMID:11816139
- Ccn2 (cellular communication network factor 2): ISO PMID:19366727
- Serpine1 (serpin family E member 1): susceptibility, ISO PMID:17160433
- Tnf (tumor necrosis factor): ISO from CTD PMID:19944662

Further genes annotated to more specific terms (1):
Ctnnb1

Disease: Aggressive Fibromatosis
A childhood counterpart of abdominal or extra-abdominal desmoid tumors, characterized by firm subcutaneous nodules that grow rapidly in any part of the body but do not metastasize. The adult form of abdominal fibromatosis is FIBROMATOSIS, ABDOMINAL. (Stedman, 25th ed)
Identifier: DOID:9003291
Synonyms: Aggressive Fibromatoses; Desmoid; Desmoids
Parent terms: is a fibroma
Child terms with annotated genes: hereditary desmoid disease (2)
